# (3S)-3-hydroxyacyl-CoA dehydrogenase (NAD+) activity

Organism: Canis lupus familiaris
Source: Gene Ontology annotations
Aspect: molecular function
Evidence codes: IEA electronic annotation

Catalysis of the reaction: a (3S)-3-hydroxyacyl-CoA + NAD+ = a 3-oxoacyl-CoA + NADH + H+.

Genes annotated directly: enables, IEA (5):
HSD17B4, EHHADH, HADH, HADHA, HSD17B10

Identifier: GO:0003857
Parent terms: is a oxidoreductase activity, acting on the CH-OH group of donors, NAD or NADP as acceptor
Child terms with annotated genes: long-chain (3S)-3-hydroxyacyl-CoA dehydrogenase (NAD+) activity (1)
